Organism: Homo sapiens
Source: Enrichr library Rare Diseases AutoRIF ARCHS4 Predictions
Set type: genes associated with a disease
Resource: https://amp.pharm.mssm.edu/geneshot/

Genes (200):
ABCC1, ABCD1, ACIN1, AKT1, AMPD3, ANAPC2, ANXA11, ANXA6, AP5B1, AP5Z1, APH1A, ARAP1, ARHGAP31, ARHGEF11, ARHGEF18, ARHGEF2, ATXN2L, ATXN7L3, B4GALT5, BCL3, CAPNS1, CAPZB, CCDC71, CEBPB, CHMP4B,
CHPF2, CHST11, CLCN7, CMTR1, CSK, CSNK1G2, CTDSP1, CTDSP2, CTSZ, CYTH1, DCAF15, DENND5A, DNM2, EFHD2, EHBP1L1, EHD1, ELF4, ELL, EML3, ERF, FAM120A, FBRS, FCGRT, FLII, FLNA,
FOSL2, FURIN, GAA, GAK, GANAB, GATAD2A, GNAI2, GNB2, GNS, GRAMD1A, GRINA, GRK2, GRN, HCK, HELZ2, HLA-A, IFNGR2, IGF2R, IL13RA1, INF2, INPPL1, ISY1-RAB43, KDM5C, KHNYN, KLF13,
KLF16, LAMP1, LASP1, LILRB2, LRP10, MAN2B1, MAP2K3, MAP3K11, MAP3K3, MAPKAPK2, MED15, MGAT1, MINK1, MOGS, MSN, MVP, MYH9, MYO9B, NADK, NAGLU, NFKB1, NFKB2, NINJ1, NOP9, NUCB1,
OGFR, PACSIN2, PARP10, PBX2, PFKFB3, PHRF1, PICALM, PIK3R5, PILRA, PIM3, PLEKHM2, PLEKHO2, PLXND1, PNPLA6, PPARD, PPP1R12C, PPP1R18, PPP1R9B, PPP6R1, PRKCD, PSAP, PTPN1, PXN, RAB35, RAB5C,
RAPGEF1, RELB, REXO1, RIPK1, RNF19B, RPS6KA1, RXRA, SART1, SBF1, SBNO2, SCAF1, SDF4, SEC61A1, SECTM1, SEPTIN9, SH3BP1, SH3BP5L, SIRPA, SLC15A3, SLC16A3, SLC38A10, SLC39A7, SLC4A2, SMG5, SNX9,
SPHK1, SQOR, SRC, STAT6, STK40, SUN2, SUPT6H, SZRD1, TAOK2, TAP1, TATDN2, TBC1D2B, TCIRG1, TEP1, TFE3, TGFB1, TGOLN2, TICAM1, TLN1, TMBIM1, TMEM127, TMEM259, TMEM63B, TNFAIP2, TNFRSF14,
TNFRSF1A, TNFRSF1B, TNIP1, TOM1, TPCN1, TRAPPC10, TRAPPC14, TRIM25, TRIP10, TYK2, TYMP, UBE2Z, UNC93B1, UPF1, USF2, USP19, VASP, WDR1, WDR81, XAB2, ZC3H12A, ZDHHC5, ZNF710, ZNF865, ZYX

Gene list: Nodular melanoma
